mitochondrial fission
Candida parapsilosis CDC317, Gene Ontology annotations

The division of a mitochondrion within a cell to form two or more separate mitochondrial compartments.

Identifier: GO:0000266
Synonyms: mitochondrial division
Parent terms: is a mitochondrion organization; is a organelle fission
Child terms with annotated genes: mitochondrial membrane fission (1)
Aspect: biological process
Evidence codes: IEA electronic annotation

Genes annotated directly (1):
- CPAR2_405130 (uncharacterized protein): acts upstream of or within, IEA

Further genes annotated to more specific terms (1):
DNM1
